Gene list: RIM11
Organism: Saccharomyces cerevisiae
Source: YeastEnrichr library PPI Hubs BioGRID 2018
Set type: interaction partners of the named gene

Genes (70):
AIM39 AKL1 ALY2 ASC1 BOI1 CCR4 CDC15 CDC25 CKI1 DHH1 FRK1 FRT2 GCR2 GIN4 GLN3 GPD2 GSY2 HOM3 IME1 IRA1 IRA2 ISR1 ISW1 KCC4 MBR1
MGA1 MIG1 MPS1 MYO2 MYO4 NAB2 NAP1 NIS1 PAH1 PFK2 PFK26 PMD1 PRS2 PRS3 PRS5 RAM1 RCN1 REI1 RIM11 RPL15B RPL39 RRS1 SDS22 SEC2 SRO9
SSB2 STE11 STE50 TDA1 TIF4632 TPS1 TSL1 UBX7 UME6 VHS2 WHI3 YDR170W-A YER138C YER160C YGK3 YIL082W-A YJR027W YJR028W YJR029W YPL077C
